Organism: Saccharomyces cerevisiae S288C
Source: Gene Ontology annotations
Aspect: biological process
Evidence codes: ISS sequence or structural similarity

Genes annotated directly (1):
- VIP1 (inositol polyphosphate kinase VIP1): involved in, ISS

Further genes annotated to more specific terms (35):
CMD1, CIK1, SPC98, DAD4, DAD2, SPC110, DUO1, DAD3, NAP1, ASK1, CLB5, CDC28, SPC42, IPL1, KIP3, TMA19, CLB3, HSK3, BIK1, SPC29, DAD1, KIP2, TUB4, SPC19, SRM1,
CNM67, DAM1, KAR3, MAD2, SPC97, CLB4, SPC34, BIM1, MHP1, TYC1

GO term: regulation of microtubule cytoskeleton organization
Any process that modulates the frequency, rate or extent of the formation, arrangement of constituent parts, or disassembly of cytoskeletal structures comprising microtubules and their associated proteins.
Identifier: GO:0070507
Synonyms: regulation of microtubule cytoskeleton organisation; regulation of microtubule dynamics
Parent terms: is a regulation of microtubule-based process; is a regulation of cytoskeleton organization
Regulates: regulates microtubule cytoskeleton organization
Child terms with annotated genes: regulation of microtubule polymerization or depolymerization (27); regulation of spindle organization (8)
